GO term: histone H4K8 acetyltransferase activity
Species: Homo sapiens
Database: Gene Ontology annotations
Description: Catalysis of the reaction: acetyl-CoA + histone H4 L-lysine (position 8) = CoA + histone H4 N6-acetyl-L-lysine (position 8).
Identifier: GO:0043996
Synonyms: histone acetylase activity (H4-K8 specific); histone acetyltransferase activity (H4-K8 specific); histone lysine N-acetyltransferase activity (H4-K8 specific)
Parent terms: is a histone H4 acetyltransferase activity
Aspect: molecular function
Evidence codes: IDA direct assay

Genes annotated directly (11):
- ING4 (inhibitor of growth family member 4): contributes to, IDA PMID:16387653
- BRPF3 (bromodomain and PHD finger containing 3): contributes to, IDA PMID:16387653
- MEAF6 (MYST/Esa1 associated factor 6): contributes to, IDA PMID:16387653
- JADE1 (jade family PHD finger 1): contributes to, IDA PMID:16387653
- BRD1 (bromodomain containing 1): contributes to, IDA PMID:16387653
- ING3 (inhibitor of growth family member 3): enables, IDA PMID:16387653
- KAT6A (lysine acetyltransferase 6A): enables, IDA PMID:11742995
- BRPF1 (bromodomain and PHD finger containing 1): contributes to, IDA PMID:16387653
- KAT8 (lysine acetyltransferase 8): contributes to, IDA PMID:20018852 | enables, IDA PMID:27768893; IDA (part of NSL complex; part of positive regulation of transcription initiation by RNA polymerase II) PMID:33657400
- JADE2 (jade family PHD finger 2): enables, IDA PMID:16387653
- KAT7 (lysine acetyltransferase 7): enables, IDA PMID:16387653

Complexes and other annotated entities (7):
- HBO1-4.1 histone acetyltransferase complex: enables, IDA PMID:16387653
- HBO1-4.2 histone acetyltransferase complex: enables, IDA PMID:16387653
- HBO1-4.3 histone acetyltransferase complex: enables, IDA PMID:16387653
- HBO1-5.1 histone acetyltransferase complex: enables, IDA PMID:16387653
- HBO1-5.2 histone acetyltransferase complex: enables, IDA PMID:16387653
- HBO1-5.3 histone acetyltransferase complex: enables, IDA PMID:16387653
- NSL histone acetyltransferase complex: enables, IDA PMID:20018852
